Compound: faropenem
Species: Homo sapiens
Database: Probes & Drugs

Targets (10):
- MRDA: inhibitor; drug target
- FOLP: inhibitor
- DACC: inhibitor; drug target
- KPC-2: inhibitor; covalent
- MRCA: inhibitor; drug target
- MRCB: inhibitor; drug target
- PTGS1 (prostaglandin-endoperoxide synthase 1): biochemical pActivity 4.88
- DACA: inhibitor; drug target
- FTSI: inhibitor; drug target
- DACB: inhibitor; drug target
